Organism: Homo sapiens
Source: Gene Ontology annotations
Aspect: biological process
Evidence codes: IEA electronic annotation; ISS sequence or structural similarity

Genes annotated directly (2):
- PKHD1 (PKHD1 ciliary IPT domain containing fibrocystin/polyductin): involved in, ISS; IEA
- SAPCD2 (suppressor APC domain containing 2): involved in, ISS; IEA

GO term: regulation of establishment of planar polarity
Any process that modulates the rate, frequency or extent of the establishment of planar polarity, the coordinated organization of groups of cells in a tissue, such that they all orient to similar coordinates.
Identifier: GO:0090175
Parent terms: is a regulation of animal organ morphogenesis
Regulates: regulates establishment of planar polarity
